Gene list: GOBP_NEGATIVE_REGULATION_OF_PROTEIN_LOCALIZATION_TO_CILIUM
Species: Homo sapiens
Database: MSigDB 2026.2.Hs, GO biological process
Description: negative regulation of protein localization to cilium
Exact source: GO:1903565

Members (5):
ARRB1, GDI2, GRK2, IFT27, LZTFL1
